Organism: Homo sapiens
Source: Harmonizome dataset COSMIC Cell Line Gene Mutation Profiles
Set type: cell line
Association: gene-cell line associations by mutation of gene in cell line
Measurement: gene mutation by data aggregation

Genes (1067):
DNAJB1, PCBP3, ANXA2, CRLF3, DCAF1, PINK1, ZNF319, CWF19L2, NLRP5, CLASP2, NOP53, OR10X1, LRP1B, RENBP, OR6C1, HLA-C, ACSM3, FOXD4, PDE10A, NEB, STEAP1B, HIF1A, MDGA2, DHCR7, TMOD1,
AACS, OTUD6A, DLL1, ASIC4, AVPR1A, ADGB, HLA-DRB1, DNAAF1, UBOX5, FAM221B, GTF2A1, PHTF2, NPTX1, PRR18, MYO7B, PSME4, FBP1, FEZ2, NACC1, MUC12, LEFTY2, CCNB3, ZNF549, BSN, ITIH6,
EFEMP1, REEP2, CDIPT, P2RX2, KIAA1549, OR10G7, SPTLC2, ODF2L, SUN1, ADAM21, BBS1, SLC22A25, MED14, TTLL6, ATL2, NIBAN2, BRSK2, WDR87, NAPRT, SIK3, CCDC142, TRPV2, OVCH1, RANBP2, NCKAP1,
MTOR, DACH2, NXPH3, TRMT2A, CTBS, SLC22A23, NRIP1, PTGER2, NFIA, SLC5A6, CHST12, XIRP1, UBTD1, GPT, CLEC9A, LRIG1, PPFIA2, PASK, ZNF415, CRY2, ATIC, RGL3, PRR14L, KIF3C, MTHFR,
ZNF426, AFAP1L2, PLEKHG4, KRT7, PLXND1, PXN, USP34, SOBP, TRIM24, ACSM2A, PCDH1, CFHR1, COL6A1, PKDREJ, MCF2L, TNK2, OBSL1, PPFIA3, ZWILCH, PPP1R18, FREM3, ITGA8, IFI27L1, L3MBTL4, PCLO,
LRRIQ1, FRAS1, RBM33, DCT, PDE6C, SELENOV, NFE2L2, NR2C1, DPP4, STK31, OR2M3, ELP1, RPL22, RHPN2, FAP, DNAH14, FAM184A, CDK3, CLEC12A, SMAD9, HTR1B, ZRANB1, NOXRED1, MCM4, FOXP1,
ARMCX2, HERC5, PID1, NEBL, FOXJ2, STOML2, NEO1, PCDHB14, EBF1, STK11IP, KIAA1671, TSPYL6, GPR27, EIF5A, SHOX2, MVB12A, PBXIP1, RRP8, DLGAP2, B9D1, CDK13, TRIM22, SMAD1, ASAP2, COL14A1,
CTNNA3, FRMD6, RAX, GLG1, FAT1, TBC1D28, MASP1, MUC3B, PDZRN4, CHSY3, ZMYM5, PLD3, MEI1, DMXL1, EHD2, DAZAP1, RFPL1, PANK4, PREX1, TRPM1, DEFB132, LPAR1, CUX1, SDK2, PKD2L1,
IMPG1, TCF20, VARS1, AKAP10, RXFP1, UGGT2, SUOX, CLASRP, SPTBN5, ARFGAP1, RAD51, WWC3, RB1CC1, HDLBP, ANO3, PLPPR2, UNC5B, MYH7B, LAMA1, DLAT, MAP1A, SGSM3, ITPR3, RAD17, ADGRA1,
BIVM, CERS1, CCDC127, EDNRB, DVL3, LTBP1, TMEM132D, LRRN2, MYH13, CYP4F12, RRAGC, RIMS1, DCHS2, DSE, PITPNM1, ADGRV1, CNGA4, ARRDC4, LRTOMT, NHSL3, ARIH1, NEFL, HDGFL1, XIRP2, UNKL,
PSTK, GABRE, KDM3B, IFT80, ZNF84, OTOG, FREM2, TPRX1, KLHL32, NRXN1, CFAP74, MUC3A, SEZ6L, GTF2H3, FOXP2, ZNF133, ZNF99, MYO9B, ALDH1A1, SMPD1, NCOA2, HOXD3, PIK3C2G, DERL2, SYF2,
GRB2, CLCN5, LRRK2, INPP5J, CDC42EP4, IMPG2, KIR3DL2, NPRL3, SACS, TRIM60, BAZ2B, OR10S1, ROBO3, EHHADH, PCDH7, NELFB, PDIA3, AOX1, DECR2, GRID1, OR5K1, SEMA3G, CRACD, PPP6R1, DSP,
TNFRSF14, OR2T35, TSSK6, ACSM2B, RIN2, AMBRA1, TTN, ZNF416, RFX4, HAL, EPRS1, AKR1C4, SAMD7, SETD4, RYR2, MFSD2B, HRNR, SERPING1, AGBL5, VEZF1, SLC20A1, BLTP2, USH2A, ITGA10, TRPM6,
ANKS1B, LRRC75A, POLR2A, TRRAP, ALOX15B, CNTRL, COL28A1, SLCO4C1, CEP170, RLIM, HDC, GTF2H1, ANLN, ABCB8, MBOAT7, NOTCH2, CDH16, EPB41L5, TCF7, CTBP2, HOXD1, TPPP2, TMEM26, PLCG1, TMEM42,
SLC16A10, OR52K1, TAF1L, TRAF7, GABRB3, BAIAP2L1, SLCO4A1, MCF2, POLI, BMPR1B, GSTK1, FAM171A2, SIRPB1, IGF2BP2, ARHGEF3, TRAFD1, XAF1, CSF2RB, PLEKHA5, ACRBP, ZW10, IQSEC3, SCUBE2, GTPBP1, SLC29A2,
SOX6, NR1D1, AKAP4, TRAF1, BLM, CD58, SNED1, GUCY1B1, GALR1, GCN1, TAS1R3, STYXL2, ROR1, LMNTD1, SCAF8, SLC4A3, SOS2, ELAVL2, SI, TIE1, STRADB, COL11A1, RPS6KA1, ZNF83, ZNF676,
IDUA, KLHL17, DPP6, TDO2, GRHL3, PCDHA1, SNX15, AEN, CCDC92, U2SURP, POLD1, DCC, PFKL, LRRCC1, ZNF814, MYO18A, ADCYAP1R1, CCNG2, PDE6A, GAS2, TTC7B, IL7R, ZSCAN5B, MLNR, NCOA7,
CTDP1, SPTBN2, GNAT1, UNC5CL, LHX3, MRPS28, PREX2, ZNF266, ST18, CCR7, SREBF1, CLRN3, LPA, PLIN4, ERAP2, TMEM132B, IQCN, ZNF563, LINC00207, GPR61, SLC16A6, ZNF267, OPA1, TDRD6, SALL4,
PKD1L3, DNAH8, APC2, DZIP1L, VIPR2, DAB2, TUBB6, HLA-A, ANPEP, GABRG3, UNC45A, PLEC, FRMD4A, UBE2E2, MFNG, ARHGEF11, RICTOR, PTPN13, ZFAT, RANBP1, IQCK, CHRM3, C4BPB, BUB1B, REPS2,
CCDC158, NMBR, THOC6, RAPH1, ZBTB2, CCDC88A, YBX1, NLRP2, GLIPR1L2, MDGA1, DYSF, GALNT5, PLXNB3, OR2T34, PRLHR, OR12D3, TACC2, MAGEC1, KMT2A, KRT2, PAG1, SYTL3, MIEF2, BMP7, SYNE3,
CCDC39, LINGO2, KIF26B, SEMA3F, ADGRF3, NEK3, ANKRD36C, PLEKHG4B, CPEB4, ALPK3, IFI16, IGF2BP1, RBM12, ITGB4, ANKHD1-EIF4EBP3, BRD10, SEC31A, FBXL19, KAT6A, SNAP91, ZFHX3, RSPH6A, CTU2, RREB1, HPS1,
MICU3, BBOX1, ZNF777, ZNF544, CEP70, AUNIP, PALD1, IL32, TEX2, TRIM42, CEP68, CIAO1, CARD11, NIBAN3, CPB2, DNAJB9, MTPAP, RNF214, SPTAN1, ATG16L2, SETD3, FMO3, MUC6, PARP12, BEND6,
STAB2, PAX1, ABHD4, ESRP1, ZNF780B, OR9K2, KLHL5, KRTAP4-16, PLXNA4, NLGN1, ZNF14, PCDH15, SLC9A1, PPFIBP2, ZNF28, PDHA2, KRTAP19-7, GPX8, WDR70, VPS39, CHRNA5, EXPH5, DUSP1, TRHDE, ZNF367,
DHX38, CDH8, FAM135B, TNC, DRD2, ULK1, MMP7, KRT27, KRTAP20-1, APP, LEF1, ZIK1, DDX50, SERPINA5, DRAP1, SORBS3, CES1, SUCLG2, CHD6, SART3, BECN1, LRIG3, GRID2IP, DNAH1, PLPPR1,
GRK4, CRIM1, CACNA1H, OR51J1, SP3, ACSBG2, FER1L6, ABCA9, GRM1, SERPINA2, TANC1, SRPX, OR2AP1, CNTN1, XRN1, PCSK5, ATP7A, SBK1, APPL1, HELB, DOCK6, POU3F2, KIF16B, ABCB7, ADCY9,
UBR2, S1PR3, OR10J5, WDR59, AFF4, NOS2, ZNF143, ATP8B2, PKD1, TDRD12, RPE65, SEC14L5, MYOM2, UNC50, PRMT7, SLC25A46, GOLGA3, SLC29A4, NBR1, PHF3, NBAS, DUT, GPATCH4, CDK14, SLC17A2,
N4BP2, SEZ6, COL3A1, PRELP, RCCD1, PLAC8, LIM2, IRF7, CFAP45, DBP, SELENOP, CLCA4, SARDH, CCDC148, LIPE, NR2C2, OR5D18, THSD7B, ZNF841, SPOCD1, EDA2R, TRPM4, MOGS, CLDN8, TBPL2,
PHRF1, INF2, TPCN2, SBF2, SPATS2L, PARPBP, NPR3, SYNE1, MAPK11, RBL1, IQCC, ACOX1, ACTG1, MUC4, ANKIB1, SERPINH1, AFF2, KCNAB2, PCDHGC4, SLC6A15, APOE, LRRTM4, CNNM4, ZNF585A, SLC9D1,
CLTCL1, EPB41L4A, KRTAP12-2, SLC22A8, COL9A1, CSPG5, TRNT1, CACNG5, AFM, ACTA2, COL12A1, GAK, PEX11G, CR2, SIGLEC6, HUWE1, NIN, ASXL1, FEM1B, RNF149, DNAH11, MARCHF9, OR14I1, ERP27, FBLN1,
TANC2, CXCR2, PAPPA2, TNRC18, NMUR2, HNRNPH1, KCNK18, GPR179, POM121L2, SYT10, DIP2B, DCAF10, GPRIN2, TAS2R5, ATAD3B, ZNF813, KRTAP10-6, TFCP2, PPP1R12A, PCDH11X, KLC3, CTSS, TNFRSF21, ITGB6, KLHDC1,
SLC6A11, POSTN, B4GALNT3, BCOR, FZD8, HHAT, VPS13D, AK9, SLC27A1, DHRS7C, GASK1B, SLC47A1, MED13L, HIPK2, IDO1, USP16, CAP2, HOXB7, TAS1R1, SMTNL2, GNAI1, IL17RB, SYTL2, PCNT, OR10H4,
ADGRG2, PCDH9, MGAT4C, FCGBP, SUPT16H, TRIM17, ZNF157, KRI1, DUSP26, EPB41L3, CD9, RACGAP1, TRIM37, TMPRSS3, NDC1, GGNBP1, FEM1C, OR8J1, GNAS, BACH1, GJB6, KCNQ5, ARHGEF5, JPH3, DOHH,
CNGA2, APOL3, TP63, SLC6A9, BLTP1, UGT2B7, TSHZ2, ADAMTSL2, GPR155, CD40, TJP3, DNAJC7, ZNF471, ASPM, SPAG6, KRTAP9-2, UNC13C, KDM5B, BDKRB1, GALNTL5, METTL27, STK26, ACOT11, RBP7, ABHD12,
MROH2B, NXPE3, CCDC24, GNAQ, P4HA2, CYTH3, KATNIP, GABRG1, SLC4A2, CYP4F22, IRF8, YIPF2, KIRREL2, ANKHD1, OTOA, AFG2A, CENPE, SPATA22, SPTB, HOXD9, PTPRT, CACNA1A, ESPL1, TGM7, MLH3,
TIMP4, EPCAM, FMO1, ZNF717, LNX1, CDHR1, CAMKK2, SLCO1B3, ZNF880, SEPHS1, MYOZ1, BPTF, MB21D2, LY9, KIF27, ZNF462, CARM1, CACNA1S, ARG1, AKIRIN2, ARHGEF15, SH3GL2, NBPF10, MYL12B, SYNPO2,
NDUFA8, POLR3A, DPY19L2, LAMA2, ANKRD30A, ZNF623, SHROOM3, LGR4, PTPN3, CRYGB, C1RL, CCDC175, DSCAM, PSD4, TMEM39B, PPP2R2C, SASH1, OR52R1, SECISBP2L, EPHA7, NOAZFP, GPR142, CSMD3, ATP7B, NOP14,
DNAH2, KSR2, CCDC157, MUC2, CREM, CYP2J2, PRMT3, ARHGEF19, PTPN6, FYTTD1, ANKS4B, MOB4, AGAP3, ILKAP, PCDH10, ATG4B, CCR6, NDUFS2, XKR7, ERCC4, HS3ST5, SUSD6, DTX2, CACNA1I, OR2T2,
RPL18, R3HDM1, IZUMO3, FOXI2, CCBE1, SLC5A11, HYDIN, CD163L1, GABRA6, LINS1, THSD7A, LONRF2, SART1, TRIM47, BROX, HAUS5, FRG2C, RAF1, DMD, MYO18B, GLDC, NOBOX, PRDM11, LRPPRC, LRSAM1,
FRYL, EGFR, FLNB, CAPZA3, MYO19, VWA8, ANKRD9, C3AR1, ABCA13, GLI2, THSD1, SAAL1, MKI67, DNM2, OR10G9, FHDC1, ZNF217, CCDC40, UQCRB, TRUB2, USP43, SERPINA10, MEP1B, KRT12, PSMD1,
METAP1, SH2D7, ERI3, BTAF1, ZNF142, IPO11, CARD9, GHR, CRYBA2, DPH3, ASIC1, CKB, PRUNE2, CACYBP, LAMA4, TLE4, PPP2R3A, BOD1L1, TBL1XR1, FFAR2, DNAH17, ENTREP1, CYB561, HOXB1, PCDHB16,
BIRC6, LRWD1, PLXNA2, OR2T11, CELA2A, COL4A1, PREP, COPG2, TIAM1, VAV3, CDH9, ZC3H18, ST3GAL3, AEBP1, MSI1, OR5L1, NEUROG1, PTPRF, SPAG17, SLC35F5, SLC26A3, DNAH5, POLA2, DSG3, ZNF573,
OR52M1, TAAR6, MSS51, SMC1A, TPM1, SLC9A8, WAC, APBB3, CLIP4, PRKD2, FAT4, STAT5A, SEMG2, NNT, FSIP2, DNAJC6, TFCP2L1, ZRANB3, SNRPA, SHF, GOLGA2, ZNF844, ZBTB4, ZNF729, SATL1,
GPA33, PASD1, MAP3K3, BEND7, MYH14, FANCF, KIR2DL4, ASPSCR1, OR5D13, SLC26A11, CD36, SHISA5, ZRSR2P1, TMTC2, ASIC5, ATP13A2, MMEL1

Set: KM-H2
Human Hodgkin lymphoma cell line, established from the pleural effusion of a 37-year-old man with Hodgkin lymphoma (mixed cellularity progressing to lymphocyte depletion; stage IV at relapse) in 1974. (BRENDA Tissue and Enzyme Source Ontology, BTO_0004972)
